Organism: Schizosaccharomyces pombe
Source: Gene Ontology annotations
Aspect: molecular function
Evidence codes: EXP inferred from experiment; IBA biological aspect of ancestor; ISO sequence orthology

Genes annotated directly (2):
- cmb1 (cytosine-mismatch-binding protein 1): enables, ISO (part of transcription initiation at mitochondrial promoter)
- rpo41 (RNA polymerase Rpo41): enables, EXP (occurs in mitochondrion; part of mitochondrial transcription) PMID:21357609; IBA

GO term: mitochondrial promoter sequence-specific DNA binding
Binding to a DNA region that controls the transcription of the mitochondrial DNA.
Identifier: GO:0001018
Parent terms: is a transcription cis-regulatory region binding
